microRNA set: CLIP3
Species: Homo sapiens
Database: miEAA, miRTarBase mature

microRNAs (1):
hsa-miR-335-5p
